Set: RPA49
Species: Saccharomyces cerevisiae
Database: YeastEnrichr library PPI Hubs BioGRID 2018
Set type: interaction partners of the named gene

Genes (62):
- BFR1 (Bfr1p)
- BUD27 (prefoldin-like protein)
- CBF5 (pseudouridine synthase CBF5)
- CDC14 (phosphoprotein phosphatase CDC14)
- CDC43 (protein geranylgeranyltransferase type I subunit CDC43)
- CRM1 (exportin CRM1)
- DSN1 (MIND complex subunit DSN1)
- ERV14 (cornichon family protein)
- HHF1 (histone H4)
- HHF2 (histone H4)
- HHT1 (histone H3)
- HHT2 (histone H3)
- HOT1 (Hot1p)
- HTA2 (histone H2A)
- HYP2 (translation elongation factor eIF-5A)
- INA22 (Ina22p)
- LGE1 (Lge1p)
- MAK21 (RNA-binding ribosome biosynthesis protein MAK21)
- MMS22 (Mms22p)
- MPT5 (Mpt5p)
- NET1 (Net1p)
- NHP6A (high-mobility group nucleosome-binding protein)
- NOP58 (RNA-processing protein NOP58)
- NSI1 (Nsi1p)
- PDP3 (Pdp3p)
- PRP4 (U4/U6-U5 snRNP complex subunit PRP4)
- PRP43 (DEAH-box ATP-dependent RNA helicase PRP43)
- RNT1 (ribonuclease III)
- RPA12 (DNA-directed RNA polymerase I core subunit RPA12)
- RPA135 (DNA-directed RNA polymerase I core subunit RPA135)
- RPA14 (DNA-directed RNA polymerase I subunit RPA14)
- RPA190 (DNA-directed RNA polymerase I core subunit RPA190)
- RPA34 (DNA-directed RNA polymerase I subunit RPA34)
- RPA43 (DNA-directed RNA polymerase I subunit RPA43)
- RPA49 (DNA-directed RNA polymerase I subunit RPA49)
- RPB10 (DNA-directed RNA polymerase core subunit RPB10)
- RPB3 (DNA-directed RNA polymerase II core subunit RPB3)
- RPB5 (DNA-directed RNA polymerase core subunit RPB5)
- RPB8 (DNA-directed RNA polymerase core subunit RPB8)
- RPC19 (DNA-directed RNA polymerase core subunit RPC19)
- RPC34 (DNA-directed RNA polymerase III subunit C34)
- RPC40 (DNA-directed RNA polymerase core subunit RPC40)
- RPC82 (DNA-directed RNA polymerase III subunit C82)
- RPF2 (rRNA-binding ribosome biosynthesis protein RPF2)
- RPO26 (DNA-directed RNA polymerase core subunit RPO26)
- RPS26B (40S ribosomal protein eS26 RPS26B)
- RRN3 (rDNA-binding RNA polymerase I transcriptional factor)
- RRP45 (exosome non-catalytic core subunit RRP45)
- RRP5 (Rrp5p)
- RVB1 (RuvB family ATP-dependent DNA helicase pontin)
- RVB2 (RuvB family ATP-dependent DNA helicase reptin)
- SGV1 (cyclin-dependent serine/threonine protein kinase SGV1)
- SHP1 (protein phosphatase regulator SHP1)
- SPT5 (transcription elongation factor SPT5)
- SSB2 (Hsp70 family ATPase SSB2)
- STE12 (homeodomain family transcription factor STE12)
- UBP10 (ubiquitin-specific protease UBP10)
- UBP3 (mRNA-binding ubiquitin-specific protease UBP3)
- ULP2 (SUMO protease ULP2)
- URN1 (Urn1p)
- VAM6 (Vam6p)
- YTA7 (chromatin segregase YTA7)
